Organism: Homo sapiens
Source: miEAA, NPInter precursor

microRNAs (1):
hsa-mir-6838

microRNA set: NONHSAG016027
